Organism: Rattus norvegicus
Source: Alliance of Genome Resources disease annotations
Evidence codes: IEA electronic annotation

Associated genes (1):
- Gria1 (glutamate ionotropic receptor AMPA type subunit 1): implicated via orthology, IEA based on GRIA1 (Hsa)

Disease: autosomal recessive intellectual developmental disorder 76
An autosomal recessive intellectual developmental disorder that has material basis in homozygous mutation in the GRIA1 gene on chromosome 5q33.
Identifier: DOID:0081235
Synonyms: Mental Retardation, Autosomal Recessive 76; MRT76
Parent terms: is a autosomal recessive intellectual developmental disorder
